GO term: axon extension
Species: Bos taurus
Database: Gene Ontology annotations
Description: Long distance growth of a single axon process involved in cellular development.
Identifier: GO:0048675
Synonyms: axon extension involved in development
Parent terms: is a neuron projection extension; part of axonogenesis
Child terms with annotated genes: axon extension involved in axon guidance (3)
Aspect: biological process
Evidence codes: IBA biological aspect of ancestor; IEA electronic annotation; ISS sequence or structural similarity

Genes annotated directly (7):
- CYFIP1 (cytoplasmic FMR1 interacting protein 1): involved in, IEA; ISS
- EDN1 (endothelin 1): involved in, IEA
- SEMA5B (semaphorin 5B): involved in, IBA
- EDN2 (endothelin 2): involved in, IEA
- SSNA1 (SS nuclear autoantigen 1): involved in, ISS; IBA; IEA
- SEMA5A (semaphorin 5A): involved in, IBA
- EDNRA (endothelin receptor type A): involved in, IEA

Further genes annotated to more specific terms (3):
- NRP2 (neuropilin 2)
- ALCAM (activated leukocyte cell adhesion molecule)
- SLIT1 (slit guidance ligand 1)
